TG(14:0/22:6(4Z,7Z,10Z,13Z,16Z,19Z)/20:2n6)
Homo sapiens, Harmonizome dataset HMDB Metabolites of Enzymes

Link: http://www.hmdb.ca/metabolites/HMDB42918
Set type: metabolite
Association: protein-metabolite associations by manual literature curation
Measurement: association by literature curation

Genes (34):
- APOB (apolipoprotein B)
- MOGAT1 (monoacylglycerol O-acyltransferase 1)
- PNLIP (pancreatic lipase)
- SLC27A1 (solute carrier family 27 member 1)
- CPT1A (carnitine palmitoyltransferase 1A)
- LIPG (lipase G, endothelial type)
- MTTP (microsomal triglyceride transfer protein)
- CPT1B (carnitine palmitoyltransferase 1B)
- APOA4 (apolipoprotein A4)
- LIPC (lipase C, hepatic type)
- LIPE (lipase E, hormone sensitive type)
- MGLL (monoglyceride lipase)
- CD36 (CD36 molecule (CD36 blood group))
- CPT2 (carnitine palmitoyltransferase 2)
- LIPF (lipase F, gastric type)
- CETP (cholesteryl ester transfer protein)
- DGAT1 (diacylglycerol O-acyltransferase 1)
- LPL (lipoprotein lipase)
- PNLIPRP1 (pancreatic lipase related protein 1)
- PNPLA4 (patatin like domain 4, phospholipase and triacylglycerol lipase)
- APOE (apolipoprotein E)
- PNLIPRP2 (pancreatic lipase related protein 2 (gene/pseudogene))
- CEL (carboxyl ester lipase)
- CES1 (carboxylesterase 1)
- APOC3 (apolipoprotein C3)
- P4HB (prolyl 4-hydroxylase subunit beta)
- LIPA (lipase A, lysosomal acid type)
- APOA5 (apolipoprotein A5)
- DGAT2 (diacylglycerol O-acyltransferase 2)
- MOGAT3 (monoacylglycerol O-acyltransferase 3)
- PNPLA3 (patatin like domain 3, 1-acylglycerol-3-phosphate O-acyltransferase)
- APOA1 (apolipoprotein A1)
- PLB1 (phospholipase B1)
- MOGAT2 (monoacylglycerol O-acyltransferase 2)
